NEURODEVELOPMENTAL DISORDER WITH HYPOTONIA AND VARIABLE INTELLECTUAL AND BEHAVIORAL ABNORMALITIES
Rattus norvegicus, Rat Genome Database disease ontology annotations

A disease characterized by early-onset hypotonia, delayed walking, poor speech, and impaired intellectual development. Brain imaging tends to show delayed myelination, thin corpus callosum, and/or enlarged ventricles.

Identifier: DOID:9000637
Synonyms: NEDHIB; POLR2A-RELATED CONDITION
Parent terms: is a Neurodevelopmental Disorders; is a Muscle Hypotonia; is a Congenital Abnormalities
Evidence codes: ISO sequence orthology

Genes annotated directly (3):
- Polr2a (RNA polymerase II subunit A): ISO from OMIM; ISO from ClinVar PMID:19344873
- Puf60 (poly-U binding splicing factor 60): ISO from ClinVar PMID:25741868
- Gatm (glycine amidinotransferase): ISO from ClinVar
